Transcription factor: ZNF707 (zinc finger protein 707)
Species: Homo sapiens
Database: ChEA3 tissue library, cervix
Content: genes co-expressed with the factor in samples of this tissue

Co-expressed genes (300):
LRRC14, TRAF4, TRMT2A, DUS3L, TRAPPC14, PCNX3, ASPSCR1, LZTR1, SNAPC4, FBXL6, RECQL4, RHBDD3, ZBTB48, PYCR3, ANKS3, SIRT7, GPT, MUS81, ATAD3B, TEPSIN, SHARPIN, NECAB3, FASTKD4, GMPPB, SCRIB,
FBXW9, RCE1, GNB1L, TRIM11, SLC7A5P1, GPAA1, HSF1, E4F1, ZNF335, TELO2, TONSL, THAP7, CPSF1, FAAP100, STAG3L5P, C8orf82, BRD2, TIGD5, CAPN10, DHX34, DHX30, EME2, ZNF500, SLC2A8, ARHGEF17,
DUS1L, AJM1, AARS2, C22orf15, POLRMT, NDOR1, JMJD4, DRG2, ARMC5, ZNF446, TARBP2, FCSK, AP5Z1, EEF1D, YDJC, PRAP1, TRMT1, ADCK5, C19orf25, MYBBP1A, WDR62, TAF1C, ANAPC2, ZNF696, MPP3,
AP5B1, SLC33A2, CEP72, GLI4, NAPRT, MAMDC4, TRMU, TMPRSS9, ARFGAP2, CARNS1, ARMC7, N4BP3, RP11-451F14.1, PNKP, POLG, GFUS, FASTK, MZF1, SLC16A3, WDR4, ABCB8, YJU2B, ZC3H3, PKD1, ARFGAP1,
BRD1, TSPAN4, PLEKHJ1, PRMT7, PHB2, CHTF18, RNF207, ZFTRAF1, DUSP8, NTN3, SLC66A1, CLUH, TPRA1, LSMEM2, PISD, ABTB2, B4GALNT4, OPLAH, ABCA7, RHOT2, MIGA2, RNASEH2C, MIIP, HEXIM2, UBALD1,
ZNF276, DPH7, HES4, MYL5, APBA3, RNF123, ZNF324, LRP5L, BRPF1, PUF60, CENPM, ZNF646, NT5C, DXO, HDAC10, PPRC1, TRAF2, SLC26A1, RP11-175B9.2, PKN3, EIF5AP3, FANCA, PPP1R10, CYBC1, RTEL1,
CDK10, NCKAP5L, BOP1, RRP7BP, SGSH, BBC3, CRACR2B, ABHD17A, CCDC78, DAGLA, HIC2, PRSS56, DNASE1L2, PAXX, WDR90, SAMD11P1, INPP5E, ZFPM1, IER2, RHPN1, ARHGAP39, ABHD17AP3, MCM5, FBXO46, MAP3K11,
PHYHIP, TBL3, MIB2, ABHD16B, FBXL9P, HAGHL, GGN, LIME1, RHBDL1, CARD9, RP11-436M15.1, RPTOR, TEDC1, WDR24, MST1, LONRF3, TRMT61A, MAPK8IP3, CASKIN2, ZNF746, BCAR1, MARCKSL1P1, UAP1L1, PLEKHG4, COMTD1,
LENG9, KRABD3, POLR3H, CCDC142, METRN, WASH6P, SSC4D, KLHL17, AMDHD2, PHKG1P2, GLTPD2, EGLN2, TAS1R3, FSCN2, RP11-452G18.1, SLC12A4, TMEM234, BRAT1, GGA1, TIMM44, HSD17B1, SMPD4, TEDC2, GAPDHP61, SEC16A,
RABL6, STK11IP, PPP1R16A, MED15, GPS1, PIM3, TBC1D10C, SLC52A2, TPGS1, TSSC4, OVOL3, ATRIP, ABHD8, MAN2C1, ARFRP1, ZNF598, NEURL1, BIN1, TMEM184A, RIMBP3, HEXD, OSBPL5, APC2, TOP3B, ACBD4,
GIGYF1, RAB26, INTS1, DMPK, HPS6, ATG2A, KB-226F1.4, NUBP2, SPOUT1, SLC67A1, FZD9, CARS2, PRELID1P3, CACTIN, DALRD3, IFRD2, PARP10, KCNK5, RP11-1212A22.1, SESN2, SLC4A2, SLC25A25, DGAT1, DVL2, LRRC8E,
ERCC2, PTGES2, HIP1R, ZFYVE27, THA1P, CPSF4, PLA2G6, LRFN4, PUS1, TAF6L, TP53I13, ZDHHC8, KIFC3, MAPK12, AC093838.4, NOL6, SBF1, DENND4B, ZNF213, ATP13A1, MCRIP2, USP19, CABIN1, KIF26A, STAG3L3
